GO term: positive regulation of lipopolysaccharide-mediated signaling pathway
Species: Homo sapiens
Database: Gene Ontology annotations
Description: Any process that activates or increases the frequency, rate or extent of signaling in response to detection of lipopolysaccharide.
Identifier: GO:0031666
Synonyms: positive regulation of lipopolysaccharide-mediated signalling pathway; positive regulation of LPS-mediated signaling pathway; up regulation of lipopolysaccharide-mediated signaling pathway; up-regulation of lipopolysaccharide-mediated signaling pathway; upregulation of lipopolysaccharide-mediated signaling pathway
Parent terms: is a positive regulation of response to biotic stimulus; is a positive regulation of signal transduction; is a regulation of lipopolysaccharide-mediated signaling pathway; is a positive regulation of response to external stimulus
Regulates: positively regulates lipopolysaccharide-mediated signaling pathway
Aspect: biological process
Evidence codes: IBA biological aspect of ancestor; IEA electronic annotation; IGI genetic interaction; IMP mutant phenotype; ISS sequence or structural similarity

Genes annotated directly (11):
- BMP6 (bone morphogenetic protein 6): involved in, ISS; IEA
- CD14 (CD14 molecule): involved in, IEA
- CD180 (CD180 molecule): acts upstream of or within, IGI with LY86 PMID:10880523 | involved in, IBA; IEA
- LY86 (lymphocyte antigen 86): acts upstream of or within, IGI with CD180 PMID:10880523 | involved in, IBA
- LY96 (lymphocyte antigen 96): involved in, IBA
- MIF (macrophage migration inhibitory factor): involved in, IEA
- PRKCA (protein kinase C alpha): involved in, IMP PMID:9830023
- PTPN11 (protein tyrosine phosphatase non-receptor type 11): involved in, ISS (occurs in macrophage); IEA
- SASH1 (SAM and SH3 domain containing 1): acts upstream of or within, IMP PMID:23776175
- SCIMP (SLP adaptor and CSK interacting membrane protein): involved in, ISS; IBA; IEA
- TRAF6 (TNF receptor associated factor 6): involved in, IEA
